MP_INCREASED_SEMINAL_VESICLE_WEIGHT
Mus musculus, MSigDB 2026.2.Mm, Mammalian Phenotype Ontology

increase in the weight of one or both of the two folded, sac shaped, glands that is a diverticulum of the ductus deferens

Exact source: MP:0004909

Members (9):
- Aff4 (AF4/FMR2 family, member 4)
- Chst8 (carbohydrate sulfotransferase 8)
- Csnk1g2 (casein kinase 1, gamma 2)
- Cxcr2 (C-X-C motif chemokine receptor 2)
- Cyp19a1 (cytochrome P450, family 19, subfamily a, polypeptide 1)
- Lhcgr (luteinizing hormone/choriogonadotropin receptor)
- Prl3c1 (prolactin family 3, subfamily c, member 1)
- Prlr (prolactin receptor)
- Sult1e1 (sulfotransferase family 1E, member 1)
